# synovitis

Organism: Homo sapiens
Source: Harmonizome dataset GeneRIF Biological Term Annotations
Set type: biological term
Association: gene-biological term associations from literature-supported statements describing functions of genes
Measurement: association by literature curation

A connective tissue disease that results_in inflammation located_in synovial membrane that lines a synovial joint which causes pain and swelling. (Human Disease Ontology, DOID_2703)

Genes (55):
HMGB1, CD38, NGF, CXCL12, HLA-DRB1, MMP3, IL1B, CCL5, ESR1, VEGFA, CDH11, IL17A, CCR6, NRP1, FCGR1A, TICAM1, CCL2, MYC, SAAL1, S100A9, THBS1, COL2A1, LTA, NOS2, TNFSF13B,
PGR, PF4, ANPEP, CCL20, SQSTM1, CD163, IL21, SPP1, ADAM12, BDKRB2, CCL4, CD47, TRAF6, GPI, TYMP, CSF1, TIRAP, F2RL1, MMP9, KNG1, CIP2A, LTB, IL10, CALCA, PGF,
F7, MMP1, IL6, ITGAM, CLU
